Organism: Homo sapiens
Source: Probes & Drugs

Targets (12):
- ALDH1A1 (aldehyde dehydrogenase 1 family member A1): biochemical pActivity 5.1
- CASP1 (caspase 1): biochemical pActivity 4.9
- CASP7 (caspase 7): biochemical pActivity 4.9
- CYP1A2 (cytochrome P450 family 1 subfamily A member 2): biochemical pActivity 4.9
- CYP2C9 (cytochrome P450 family 2 subfamily C member 9): biochemical pActivity 4.7
- GAA (alpha glucosidase): biochemical pActivity 4.45
- GLA (galactosidase alpha): biochemical pActivity 5.1
- HPGD (15-hydroxyprostaglandin dehydrogenase): biochemical pActivity 5.9
- HSD17B10 (hydroxysteroid 17-beta dehydrogenase 10): biochemical pActivity 4.6
- IMPA1 (inositol monophosphatase 1): biochemical pActivity 4.95
- KDM4E (lysine demethylase 4E): biochemical pActivity 4.5
- LEF: biochemical pActivity 4.8

Compound: PD229143
